Disease: Dilated Cardiomyopathy with Left Ventricular Noncompaction
Species: Rattus norvegicus
Database: Rat Genome Database disease ontology annotations
Identifier: DOID:9000497
Synonyms: Left ventricular noncompaction cardiomyopathy
Parent terms: is a left ventricular noncompaction; is a dilated cardiomyopathy
Child terms with annotated genes: dilated cardiomyopathy 1LL (1); dilated cardiomyopathy 1MM (1)
Evidence codes: ISO sequence orthology

Genes annotated directly (33):
- Dsg2 (desmoglein 2): ISO from ClinVar PMID:17576681
- Scn5a (sodium voltage-gated channel alpha subunit 5): ISO from ClinVar PMID:12354768
- Cbl (Cbl proto-oncogene): ISO from ClinVar PMID:25741868
- Jup (junction plakoglobin): ISO from ClinVar PMID:24033266
- Alpk3 (alpha-kinase 3): ISO from ClinVar PMID:28492532
- Lmna (lamin A/C): ISO from ClinVar PMID:17377071
- Tbx19 (T-box transcription factor 19): ISO from ClinVar PMID:25741868
- Tafazzin (tafazzin, phospholipid-lysophospholipid transacylase): ISO from ClinVar PMID:25741868
- Nexn (nexilin (F actin binding protein)): ISO from ClinVar PMID:25741868
- Myh7b (myosin heavy chain 7B): ISO from ClinVar PMID:25741868
- Myh7 (myosin heavy chain 7): ISO from ClinVar PMID:19477645
- Eya4 (EYA transcriptional coactivator and phosphatase 4): ISO from ClinVar PMID:17576681
- Dmd (dystrophin): ISO from ClinVar PMID:19937601
- Actn2 (actinin alpha 2): ISO from ClinVar PMID:25741868
- Ldb3 (LIM domain binding 3): ISO from ClinVar PMID:14662268
- Hcn4 (hyperpolarization activated cyclic nucleotide-gated potassium channel 4): ISO from ClinVar PMID:17646576
- Mipep (mitochondrial intermediate peptidase): ISO from ClinVar PMID:27799064
- Dsp (desmoplakin): ISO from ClinVar PMID:24033266
- Mylk2 (myosin light chain kinase 2): ISO from ClinVar PMID:25741868
- Ctnna3 (catenin alpha 3): ISO from ClinVar PMID:28492532
- Mybpc3 (myosin binding protein C3): ISO from ClinVar PMID:11499719
- Tpm1 (tropomyosin 1): ISO from ClinVar PMID:25741868
- Tnnc1 (troponin C1, slow skeletal and cardiac type): ISO from ClinVar
- Jph2 (junctophilin 2): ISO from ClinVar PMID:25741868
- Tmem43 (transmembrane protein 43): ISO from ClinVar PMID:25741868
- Prdm16 (PR/SET domain 16): ISO from ClinVar PMID:25741868
- Lama4 (laminin subunit alpha 4): ISO from ClinVar PMID:28492532
- Ttn (titin): ISO from ClinVar PMID:25741868
- Tab2 (TGF-beta activated kinase 1/MAP3K7 binding protein 2): ISO from ClinVar PMID:25741868
- Raf1 (Raf-1 proto-oncogene, serine/threonine kinase): ISO from ClinVar PMID:25741868
- Myh6 (myosin heavy chain 6): ISO from ClinVar PMID:25741868
- Pkp2 (plakophilin 2): ISO from ClinVar PMID:15489853
- Rbm20 (RNA binding motif protein 20): ISO from ClinVar PMID:24033266
